Cervical hemivertebrae
Homo sapiens, Human Phenotype Ontology gene annotations

Absence of one half of the vertebral body in the cervical spine.

Identifier: HP:0025481
Parent terms: is a Hemivertebrae

Genes with this phenotype in their diseases (2):
- MADD (MAP kinase activating death domain): deeah syndrome (OMIM:619004, 1/14)
- PUF60 (poly(U) binding splicing factor 60): Intellectual disability-cardiac anomalies-short stature-joint laxity syndrome (ORPHA:508498, occasional)
